Organism: Homo sapiens
Source: ChEA3, ARCHS4 co-expression library
Content: the 300 genes whose expression follows the factor's most closely across public RNA-seq samples

Co-expressed genes (300):
VRTN, DNMT3B, LIN28A, SEPHS1, PHC1, CLDN6, TRIM71, LRRK1, PODXL, POU5F1, C13orf42, HHLA1, CYP2S1, ABHD12B, GPC4, EPHA1, SALL2, RBPMS2, HES3, TENT5B, SLC7A3, FZD7, ZFP42, PHC1P1, CECR2,
RCC2, L1TD1, PRDM14, CRIPTO, JARID2, SEMA6A, GPR176, CNMD, APELA, DPPA4, USP44, LOC102724560, HMGA1, RCOR2, ARID3B, TCF7L1, TERF1, LRRN1, IGF2BP3, VASH2, IGF2BP1, CD24, TEAD2, SLC16A1, FBN3,
AASS, NASP, NLGN4X, NANOG, NLN, SALL4, FGFR1, MFGE8, SINHCAF, LARGE2, POLR3G, PCDH1, ZIC3, FOXD3, NUCLEOLIN, PSIP1, COL26A1, SNRPN, FRAS1, UGP2, RRAS2, CLN8, MSH2, TRIM28, CBX2,
ANOS1, HNRNPM, NPM1, KLHDC7A, RPL39L, PAICS, JADE1, NACC1, AKIRIN1, SMARCC1, MAD2L2, SERBP1, N4BP3, HMGB3, PHGDH, PFAS, LIN28B, PARP1, ZIC5, IPO5, CHAF1A, KIF26A, CBS, HNRNPA1, PAWR,
HSP90AB1, GLDC, SOX13, ZNF589, HNRNPAB, CGNL1, ROR1, G3BP1, MSH6, SFRP2, GJA1, MTA3, SFRP1, BEND3, USP9X, MDN1, ILF3, ADAMTS19, F11R, WWC2, TKT, PRMT1, LAPTM4B, NKX1-2, CDC25A,
DBN1, NR6A1, HSPD1, KDM1A, MYH10, CARM1, ESRP1, NT5DC2, UNG, LMNB1, PPM1B, PLA2G3, HTR7, XRCC5, BUB1B, FOXH1, TMEFF1, HSD17B4, AIF1L, GULP1, SYT6, ZNF532, MCM3, KDM2B, SMO,
WDHD1, HNRNPA2B1, DAZAP1, HNRNPD, G3BP2, NFE2L3, ZNF219, USP28, GINS1, IGLON5, GABRB3, PSAT1, TUNAR, GJC1, SMPDL3B, LMNB2, ACVR2B, EPHB4, SPRY4, PELP1, ETV4, ARHGEF19, EPHX3, MID1IP1, KNOP1,
TCF3, USO1, SUPT16H, SSB, UTF1, DGKK, PGAM1, MCM5, QSER1, ADAMTS7, PIF1, CDCA7L, PLCB3, PALM3, SET, GLI2, GLB1L3, ZIC2, LDHB, TEAD4, CAD, GFPT2, TCOF1, FBXL19, RBPMS,
ANKRD18CP, ARMCX2, AHCY, HIP1, RAB17, SOX2, ATXN3, EHMT2, ADD2, RIMS4, COL18A1, CACHD1, BEND4, KCNK5, RASL11B, LARS1, UBE2K, ERCC2, NANOGP8, HLA-DPB2, HNRNPC, ALPL, VCL, GRID2, NAP1L1,
CARHSP1, CIB2, HELLS, SALL1, RND2, GCNT2, LARP1, GRIK5, SAE1, DSG2, BUB1, DSCC1, FAM124A, PLCXD1, ANKS6, TUBB, DPYSL3, EIF2AK4, ZNF649, TTLL12, CEBPZ, AP1M2, CHST4, MRS2, LLGL1,
NSD1, ADGRL2, SNRPA, NUP205, SERPINH1, DESI2, ZDHHC22, PLEKHG4B, KLRG2, TARS1, HNRNPA3P6, SMARCD1, ZNF398, SYNGAP1, BCL2L12, AK4, SLC29A1, PRKCI, IL17RD, OLFM2, MCM4, MTHFD1, B3GNT7, CTBP2, TRIM24,
SLC2A3, RAC3, NPM3, CNN2, JPT2, RMI2, NIPSNAP1, GAL, PABPC1, KDM4A, TDRP, MFAP2, HAS3, QPRT, RNF44, LSR, ALDH7A1, CACNG7, UGT3A2, TRIML2, OAZ2, CDH3, NONO, XPO1, LPCAT1

Transcription factor: ZSCAN10 (zinc finger and SCAN domain containing 10)
